virion part
Homo sapiens, Harmonizome dataset COMPARTMENTS Text-mining Protein Localization Evidence Scores

Any constituent part of a virion, a complete fully infectious extracellular virus particle. (Gene Ontology, GO_0044423)

Set type: cellular component
Association: protein-cellular component associations from automated text-mining of biomedical literature
Measurement: association by text-mining

Genes (1208):
CD4, ERVW-1, CCR5, PDGFB, CWC15, PHF12, CD79A, APOBEC3G, TRIM5, MMP11, PPIA, CDSN, ACKR1, GYPC, ERF, GP5, IGHV3-30, CENPV, KRAS, NPTN, CD209, IL2, GSTM1, SP6, HBZ,
PIM2, TAT, MYC, IFNA1, SEC24B, GLB1, CPM, ARF1, FURIN, GP2, RNASEH2A, PIM1, RAF1, CD81, MRPL58, HLA-A, MX1, CDKN2A, SEC13, PIM3, ERV3-1, CDA, COLQ, TACSTD2, HBG1,
SH2D3A, SH2D3C, TMC6, DUT, NECTIN1, SLC10A3, BZW1, NUPR1, ACOT1, CLEC10A, CD34, NTSR1, BST2, HLA-B, CLEC4M, CD46, CXCR4, CPN1, GSTA1, GSTA3, GSTA4, GSTA2, SRC, HBE1, DAXX,
ZNF17, PPEF1, PDE6D, TNF, SERPINH1, EXOSC4, BRD3, HSPD1, CRYGD, LMLN, SOS1, ZNF185, MYB, ZNF195, STRBP, TNFRSF14, HLA-C, CD3D, CAV1, CD7, TMEM154, APOBEC3H, HSPA4, RNASE1, KNTC1,
CACNA2D4, PIP, GRN, PDPN, NSG2, SEMG1, PPBPP1, CXADR, BEAN1, SEC24C, SEC23A, ERVFRD-1, IRF3, PLVAP, ALPG, ALPL, ALPP, ICAM3, LMAN1, TNPO3, GUSB, GYPA, DBT, TP53, BRD4,
APOBEC3B, HNRNPA1, ZMYND10, DDX19B, ENGASE, MPLKIP, CD5, RNASEL, TFRC, MMP10, TICAM2, FRY, NAA30, IFNB1, CRLF1, ZKSCAN7, XPR1, ALB, TSG101, SEC24D, S100A10, PUS3, DNAH8, DHFR, TRIM6,
TSPO, LYZ, ABL1, GYPE, GFI1, GP6, EPOR, SLC25A20, ZNF274, ARFGAP2, FAM20C, ISG15, HOXB8, PSIP1, CCL3, PVR, IL3, LUZP6, ISG20, KLHL21, CD55, MOGS, SRSF1, ICAM1, SH2D1A,
RIGI, ACTG1, IL2RG, MIR363, LCK, NFIC, APOBEC3F, OXGR1, NFIA, CCNT1, FCN3, MCM8, APOBEC3C, LRCH1, CXCL12, C3orf18, INTS1, FGL2, NXT1, SRI, B2M, XPO1, NFIB, RHOBTB2, NFIX,
LINC01587, NANP, TMEM51, ACTB, LPO, SP100, PLIN1, HAS1, IL2RA, OR1L1, CD38, SLC20A2, GPR15, SDC2, CSF2, PIF1, CSF1R, CHORDC1, FRAT1, REV3L, DEFA5, MNX1, SEC23B, HSPA8, GPR162,
THY1, DEFB106B, CAV2, DICER1, HOXA9, CARTPT, CLPS, ANOS1, FUT2, CTSL, CAMKV, CANX, SEC31A, SLC43A1, IKBIP, F11R, CSN1S1, FOXP3, NAA50, CDR2, PCSK6, KLF4, TRIM6-TRIM34, TRIM34, IL6,
ACE2, HS3ST5, NECTIN2, AP1M2, AHI1, HDAC9, PCSK7, CR2, CPSF6, MOV10, YJU2B, TIA1, PDLIM7, SEC24A, CD19, IL4, CREB1, MGAM, CNTN2, ADA, EVI5, SNAP91, CTRL, DOK1, STAT1,
DNA2, SLC50A1, SERPINA5, EPO, PML, GOLPH3, HOXD9, DNMT3B, AP2M1, SRPRA, SPI1, TF, SFTPB, DHRS2, ARFGAP3, TOX4, TAF8, DMBT1, IFITM3, TECRL, PRF1, NAA35, SAR1B, PPBP, FES,
PGK1, AP3B1, TLR7, TRIM28, GOLIM4, FOS, FTH1, PPP1R14A, IL1B, TLR9, FOXG1, CXCL10, CDR1, SP1, PILRA, TFF3, SHMT1, INS, SLC52A2, F9, NPAT, SAMHD1, MAGIX, CYB5R3, PLIN5,
IMMT, ARF6, SAR1A, TCF3, RAB1A, HNRNPM, ANXA6, TRIM37, FGF4, IL7, CCR3, FAM120B, BTK, SCG5, CR1, PTPN2, P4HB, APOBEC3D, IL10, NUP153, RAB1B, FPR1, LTB, EEF1A1, TOP1,
TMPRSS11A, PLIN2, VLDLR, FTL, TMBIM4, SEC16B, NOG, SIGLEC1, NSF, LATS1, IFNA2, LRBA, DEFB104A, CDK5RAP1, GLYATL1, HSP90AA1, REXO1L1P, GPANK1, VPS4A, RRM1, FBXW4, SCARB1, IL16, CAVIN1, USH2A,
CDK9, PRRC2A, IFNL3, PRAMEF20, SERINC5, ATM, ZIK1, CMTR2, LDLR, ERBB2, DHDH, ARF3, IL9R, CSNK2A1, MTR, ATG5, MKRN1, CTLA4, PAGE1, TMED3, AKT1, ZKSCAN8, ZRSR2P1, SMIM7, MBTPS1,
LTV1, KARS1, USF2, LTA, PRMT6, EGFR, BRD2, SEC16A, ITGAL, TMEM11, SLC25A18, COPG2, SOX4, SPTA1, PSG5, PIDD1, DNMT3A, PPIG, PMEL, IRF7, PRNT, HRAS, EPHA2, PRNP, HLA-DPB1,
GAPDH, TPPP, CPD, NF1, PRKN, DCTN2, ACP1, PDSS1, SCAI, JUN, EEF1A1P6, CPVL, MAN2A1, AP3D1, AGL, PSMD7, SETDB1, CAPNS1, PRR11, OGT, HS3ST1, YY1, TGOLN2, IGHV3-9, TLR4,
MST1R, WNT10B, HS1BP3, PLA2G1B, ATPAF1, MDFI, SNRPA, DNAJC6, C4A, CP, TBC1D20, TMEM140, CUX1, GUK1, ST6GALNAC1, LAMP1, TYMS, RAP2B, BBOX1, TAPT1, TXN, CORO1A, FLT3, PBRM1, GGA1,
SPATA21, AKAP13, GP9, DAND5, DYNLT1, PLIN4, SERP2, OPRK1, ARHGAP17, PBX1, RNASE6, EVI2A, CDKN2B, DCTN1, CCR8, SRPX2, CD82, MAPK1, IDH1, HPS1, CD27, PROS1, PLIN3, MXD4, CALR,
IGHM, CASP3, NADK, HLA-DOB, NCAM1, IFNG, CD68, IL17C, PHF1, DNAJB1, PRDM14, CLEC1B, UNCX, TAF12, ZSCAN16, STAB2, TOMM40L, ANK1, ZNF80, MIR93, TNFRSF8, IGLV6-57, CD69, JDP2, CDYL2,
LMAN1L, ICAM2, CFTR, SERPINB3, DEFB127, NPC1, DEFA1B, KITLG, HMGA2, IRF6, F2, C1R, SNRNP200, AGAP1, B3GAT1, CAV3, GRSF1, VBP1, POLN, AP2B1, DNAJC28, WARS1, SFTPD, PLCH2, DYNLT3,
SP3, HOXA6, FGF1, TSN, GAGE12F, CNTN3, NOTCH1, RABGGTB, BCL11A, ABHD5, DEFA1, GAGE12I, PDCD7, PABPC1, YIPF5, MMUT, KCNAB2, NOS3, F8, GZMB, COPE, HOXB4, HDX, ADGRL4, STX18,
CCL3L1, H2AC20, SPTB, H2AC18, H2AC19, OTOS, RNASET2, CLDN1, IRF1, CUL5, ANXA2, TXNL4B, CCL22, CYTH1, HDAC1, NUCLEOLIN, HPS3, PRDX6, TRIM68, GZMM, OAS1, TBX6, GPR62, CMKLR2, NBAS,
PRKDC, ATRAID, HM13, ABO, EFNB2, CD44, CSPG5, TAP1, REPS2, KLRC3, ARHGEF1, NELFCD, MASP2, LGSN, SERPINB1, CD63, IFITM1, PRKAR1A, EFNA5, DDN, MCAT, SAG, PPP2R1B, CCL2, NPM3,
SLC36A4, NR3C1, USE1, TLR3, IL1A, SYTL3, DNTT, TLR2, POMC, KPNB1, DTYMK, REL, MGMT, JAG2, C11orf40, MIS18BP1, HLA-E, KPNA2, NRGN, SDSL, SGTA, CTSA, GGA2, CD59, RNASE2,
NALF2, PPP1R10, NECAB2, BCKDHB, AMFR, PODXL, NUP214, DNM2, GIN1, CDK5R1, ZHX2, EIF2AK2, FASLG, PPT2, IFIT1, PID1, PRG4, RSPO1, FGGY, AKTIP, VARS1, TRAC, PRSS21, IL31RA, SNX13,
UNK, BACH2, TLX1, IL22RA2, IGF2BP1, TGFB1, FGFR2, ZFP91, AK7, CYP4F2, SPARC, MX2, PYM1, PTPRC, TMPRSS13, NPVF, SUSD4, LEP, CXCL9, CCR4, CLPP, ARMC9, ITGAD, RERE, TNFSF4,
CHRD, CHODL, PPP1R2, CD151, ZFP42, DNAJB13, AHSG, ERI2, C1orf174, CDK8, KLK11, RNMT, MT2A, ATOH7, KAT6A, TBX5, DOCK7, AKAP4, SELENOH, GPX2, GPR176, AKAP5, ERH, NANOG, MYLK2,
DLX3, GNAZ, PITX3, SUGP1, CYP21A2, PDCD1, CDH3, WRNIP1, ACADM, SNX16, LHX2, EDN2, POU4F2, FOXH1, FHL1, SRCIN1, AMT, MYO9B, SIM2, NLE1, MAD2L2, PPP1CA, PCYT1A, NBPF10, NOTO,
HPGD, EOMES, GNPNAT1, HRG, GPR85, TTPA, CLEC4G, GAS1, TCL1A, NKX2-5, ASPN, MPI, RAB43, ATP6AP1, ZCRB1, SALL4, UNC50, SCNN1G, CNBP, KAT2A, TRIM10, CCNC, EPHA5, TRIM26, CD2,
ETS2, PPIB, HDAC11, TRIM15, EIF3M, PATE1, PGC, EPHA1, SIX3, GTF3A, FYRD1, UBC, FCSK, EPHA7, SMARCB1, NDRG1, DLX5, GBA1, SLC1A4, PDZD8, ZNF165, ZFP36, EIF3E, PAK5, SOX2,
IDH2, RPS27A, GATA4, DEFB104B, MIR98, IFNE, UBB, SRRM2, OTX2, FRS2, SYTL5, TRIB2, CREBBP, TMEM132D, AXL, IL17A, FGFR1, SELP, BTG3, CNTN1, MAN1A1, ADH1A, CD244, USP9X, UNG,
APLNR, FBXO17, SLC5A7, RUNX3, SSB, SERPIND1, GBP3, INA, PFAS, APOBEC3A, FGF3, TLL2, DAG1, GALNT2, ZNF91, PSEN2, PGA3, PGA4, NEDD4, OR10K1, BAIAP2, EDN3, SORD, FUT4, EPHA3,
MAST2, ARHGAP18, HTR1F, MYO1B, STARD13, ETS1, HECW1, ATL2, MEX3D, HSPB7, PTDSS2, SERPINA2, GH1, SGMS1, ANO7L1, PDE1B, MICB, BMP4, RPL28, HYAL2, TMPRSS2, RSPO2, RASGRP1, CCL4L2, CCND2,
EDEM3, NRAS, NOTCH4, CD28, IDUA, GSN, CCR1, SQSTM1, KLF3, HPRT1, YIPF1, ITGA3, IRF8, TBATA, CCL4L1, MADCAM1, FOXL1, FGF8, TMEM131, CTSS, NSMF, TXNDC5, NUP98, DDX3Y, JUND,
NAP1L2, GH2, CD33, EPHB4, ANPEP, TXNRD2, SLC1A5, ZNF79, H1-2, CASS4, PRB3, ACHE, USP11, PCSK5, FGR, HNRNPK, CDYL, F3, ZNF521, YES1, MECOM, GOLGA3, MAGEA3, TRIT1, SNRNP27,
GPX8, HBG2, CA3, MBL2, MTSS1, ERI1, GAS2, PDE8A, CLDN7, CCL4, BABAM1, ZFYVE1, HBB, SLAMF6, AVP, MCF2, SRSF9, GGN, ZBTB32, CTSB, BCL11B, LMBRD1, ADAR, WFDC2, SORL1,
ADH1B, GAS6, NR0B1, GCOM1, GDF3, ICOS, MYO1A, MEF2C, SMARCA2, MYCL, BICD1, CNOT2, AKAP7, TIAM1, CD300A, VCP, NFKB2, RSPH1, MYOCD, DHX9, TFCP2, PSCA, CARD17P, FLT1, CFP,
ALKBH1, RFX1, RASGRP2, KCNH6, CAND2, ISL1, MYH6, RRM2B, SETX, FGB, CYCS, RBSN, FGA, CHMP2A, GFER, CCL21, ACAA1, F10, ATXN3, MYRF, FEN1, ATP11A, HTRA1, CREBZF, LAP3,
NPRL2, ATF7, PLAU, RTRAF, CHMP4A, NOL6, BTNL2, UHRF2, PARG, LGALS7, PROCR, ITGB7, ITGB8, ITGB6, KIF1B, IFI16, ZNF629, ZNF569, ZNF763, ZNF501, ZNF44, ZNF350, WRN, SLC25A19, SRP19,
HIVEP2, BCL6B, MRE11, HSF4, CYP4F3, PSME3, ZNF436, NVL, OR2AG1, DDX56, WRAP73, TRIM29, PXK, MYH10, YIPF2, GCN1, ANKRD17, ANP32B, TMPRSS11D, NDUFB1, FAM3A, ITM2C, DSE, RER1, ATP6V0A4,
SDCBP, PAIP1, STX5, FAR2, HNF1A, TRAF6, GGA3, ISL2, TP63, F12, HRC, TMED7, IFNAR1, RPS19, FASN, DERA, ATRX, LAMP2, ARF5, PI3, ACOT13, COPB2, SRSF7, H3-7, CD53,
NSD2, TRAM1, WDR44, H3-3B, H3-3A, SKIC2, ACTR2, TCEA1, CREB3L2, SCGB2A2, ENTREP3, PYGO1, ALDH18A1, SPAG1, DNAJC16, GOLGA5, KIF21A, SNX17, ITGB4, FOXM1, ACSL1, TTK, TDP2, THRA, SPRED1,
FEZ1, MAP1B, RAB3A, TFDP3, CYTH2, ITGB2, PNISR, MGAT4C, TGM5, RXRA, CDIPT, FAM107A, RCHY1, USF1, IL26, PAIP2, SRRM1, UTS2R, THAP3, HSP90B1, RAG1, PELO, PRAMEF9, RRM2, INTS11,
ARHGEF16, CMAS, UBE2D1, CREB3, RPL13A, MECP2, TK1, NR5A2, LGALS13, PFN2, MFF, MPPE1, NMUR2, ARFGAP1, TNFRSF19, COPB1, KDELR1, IGHG1, CPB1, KAT2B, DPM2, SLC35D2, RAD50, MIR145, SEC23IP,
SEC31B, NPEPPS, FKBP1B, DNMT1, SCFD1, VSIG4, SLC44A2, SRFBP1, CSNK2B, PLEKHB1, DR1, CTNNBL1, WNT10A, LMNA, PDZK1IP1, SEBOX, PCGF2, FAR1, MEIS1, ALG6, B3GNT3, CST5, PXT1, DGAT1, NT5C,
DPPA4, TNFAIP8, ZW10, TMED10, SLC15A3, BMI1, SELPLG, HOXC4, TMEM38A, REV1, RBPJ, GTF2I, LACTB, STAU1, CTSD, RBM4, BCAP31, NBL1, DIAPH2, LARGE1, ANGPTL6, SLU7, PPM1A, HTN3, TBP,
UBE2J1, NCR2, CPZ, NCF1C, ABCE1, AMOTL1, DKK1, MIR223
